Organism: Homo sapiens
Source: CellMarker 2.0
Tissue: Transformed artery
Condition: normal

Marker genes (11):
- ATP5MC3 (ATP synthase membrane subunit c locus 3): reported as ATP5G3; experiment (PMID 31501518)
- CD44 (CD44 molecule (IN blood group)): experiment (PMID 31501518)
- CD53 (CD53 molecule): experiment (PMID 31501518)
- FCER1G (Fc epsilon receptor Ig): experiment (PMID 31501518)
- HCST (hematopoietic cell signal transducer): experiment (PMID 31501518)
- ITGA2B (integrin subunit alpha 2b): experiment (PMID 31501518)
- NKG7 (natural killer cell granule protein 7): experiment (PMID 31501518)
- PTPRC (protein tyrosine phosphatase receptor type C): experiment (PMID 31501518)
- SPN (sialophorin): experiment (PMID 31501518)
- TYROBP (transmembrane immune signaling adaptor TYROBP): experiment (PMID 31501518)
- UCP2 (uncoupling protein 2): experiment (PMID 31501518)

Cell type: Hematopoietic cell, Transformed artery
Cell Ontology: CL:0000988
Papers: Tracing the first hematopoietic stem cell generation in human embryo by single-cell RNA sequencing. Cell research 2019 (PMID 31501518)
